Gene list: TG(24:0/20:2n6/20:3(5Z,8Z,11Z))
Species: Homo sapiens
Database: Harmonizome dataset HMDB Metabolites of Enzymes
Link: http://www.hmdb.ca/metabolites/HMDB47419
Set type: metabolite
Association: protein-metabolite associations by manual literature curation
Measurement: association by literature curation

Genes (34):
APOA1, APOA4, APOA5, APOB, APOC3, APOE, CD36, CEL, CES1, CETP, CPT1A, CPT1B, CPT2, DGAT1, DGAT2, LIPA, LIPC, LIPE, LIPF, LIPG, LPL, MGLL, MOGAT1, MOGAT2, MOGAT3,
MTTP, P4HB, PLB1, PNLIP, PNLIPRP1, PNLIPRP2, PNPLA3, PNPLA4, SLC27A1
